Disease: autosomal recessive nonsyndromic deafness 67
Species: Caenorhabditis elegans
Database: Alliance of Genome Resources disease annotations
Description: An autosomal recessive nonsyndromic deafness that is characterized by prelingual onset with severe to profound, stable hearing loss and has material basis in mutation in the LHFPL5 gene on chromosome 6p21.
Identifier: DOID:0110518
Synonyms: autosomal recessive deafness 67; AUTOSOMAL RECESSIVE NONSYNDROMIC HEARING LOSS 67; DFNB67; LHFPL5-RELATED CONDITION
Parent terms: is a autosomal recessive nonsyndromic deafness
Evidence codes: IEA electronic annotation

Associated genes (1):
- lhfp-4 (Lipoma HMGIC fusion partner-like 3 protein): implicated via orthology, IEA based on LHFPL5 (Hsa), Tmhs (Dme)
